Organism: Homo sapiens
Source: DIANA-TarBase v9

Targets supported by qCLASH (1):
MT-CO1

microRNA: hsa-miR-4723-5p
